# heptachlor

Organism: Homo sapiens
Source: DSigDB
Evidence: text mining of abstracts

Genes named with it (3):
- DDT (D-dopachrome tautomerase): PMID 24177859, 24210596, 20020322, 23680394, 22173707, 21614715
- KRT5 (keratin 5): PMID 20213056, 21894567, 22996652, 20171737, 23533363
- KRT6B (keratin 6B): PMID 23849952, 23880242, 21336480, 19653030, 23237301, 23173342
